Organism: Homo sapiens
Source: DSigDB
Evidence: text mining of abstracts

Genes named with it (25):
- CDT1 (chromatin licensing and DNA replication factor 1): PMID 19504475, 20220747, 21368751, 24386966, 24386966, 24386966
- CETP (cholesteryl ester transfer protein): PMID 21175438, 24989153, 22850130, 24222265, 22626947, 24389322
- PCSK9 (proprotein convertase subtilisin/kexin type 9): PMID 24694531, 24533584, 23141812, 23141812, 23578468, 21352602
- PNPLA3 (patatin like domain 3, 1-acylglycerol-3-phosphate O-acyltransferase): PMID 22027560, 20154099, 19926622, 20505518, 23033884, 22498767
- FTH1 (ferritin heavy chain 1): PMID 23162007, 24722143, 20538126, 23300532, 22528129
- GCG (glucagon): PMID 21371430, 21371430, 20651007, 20651007, 22878697
- LEP (leptin): PMID 19926622, 20505518, 24905521, 24354929, 20658156
- BBS9 (Bardet-Biedl syndrome 9): PMID 21313811, 20922955, 24672865, 22865836, 20829132
- HSD11B1 (hydroxysteroid 11-beta dehydrogenase 1): PMID 23725986, 21494140, 24989153, 24662777, 21744874, 20556890
- ABCC2 (ATP binding cassette subfamily C member 2): PMID 19504475, 20220747, 24386966, 21923755, 22112382, 22297387
- PHETA1 (PH domain containing endocytic trafficking adaptor 1): PMID 20724527, 21188557, 22811412, 22811412, 22811412, 20227438
- ABCG8 (ATP binding cassette subfamily G member 8): PMID 20659465, 24623560, 24623560, 20724527, 21188557, 20521169
- ALB (albumin): PMID 22180369, 22027560, 22613445, 22498767, 20199786, 20150722
- RBM15 (RNA binding motif protein 15): PMID 22613701, 22087046, 20377476, 21095263, 21397230, 21663949
- SLC17A5 (solute carrier family 17 member 5): PMID 21817841, 21834489, 22353686, 25014213, 24731671
- INS (insulin): PMID 23118741, 24516236, 23715726, 22536512, 22890076, 23033884
- TPM3 (tropomyosin 3): PMID 24222265, 23469913, 22891292, 23345190, 23510093, 24734312
- IL6 (interleukin 6): PMID 22633472, 23013513, 23013513, 23374898, 20505518, 21298654
- ACKR5 (atypical chemokine receptor 5): PMID 22613445, 22613445, 22785139, 21298654, 24720535, 24720535
- APOB (apolipoprotein B): PMID 20660992, 20660992, 21592480, 21262787, 23715726, 23734746
- ABCA1 (ATP binding cassette subfamily A member 1): PMID 21417795, 20724527, 24557496, 23673139, 21982411, 20860464
- HBB (hemoglobin subunit beta): PMID 20147603, 24452015, 22142158, 22100058, 21348380, 20104931
- F9 (coagulation factor IX): PMID 23129602, 22633824, 21784372, 24259646, 20970895, 20970895
- GYPE (glycophorin E (MNS blood group)): PMID 20124398, 20124398, 20865252, 20865252, 21368751, 21923755
- SREBF2 (sterol regulatory element binding transcription factor 2): PMID 21494140, 24516236, 21262787, 21527728, 22523394, 23673139

Compound: Ezetimibe
